Gene set: Cerebral Astrocytoma
Species: Homo sapiens
Database: Harmonizome dataset DisGeNET Gene-Disease Associations
Link: https://www.disgenet.org/browser/0/1/0/C0750935
Set type: disease
Association: gene-disease associations curated from genetic association studies
Measurement: genetic association by data aggregation from genome-wide association and other genetic association studies

Genes (31):
NCOA3, BRAF, NTRK2, HRAS, HGF, HEY2, NOTCH1, NDRG1, TP53, AQP4, KIAA1549, ESR2, DLL3, PTPN11, AR, NOTCH2, KRAS, TIMM8A, NES, ESR1, FGFR1, MET, LATS2, MMP9, HIF1A,
HEY1, LATS1, NF1, MMP3, ACVR1, GFAP
